# ETV1 (ETS variant transcription factor 1)

Organism: Homo sapiens
Source: ChEA3 tissue library, circulatory
Content: genes co-expressed with the factor in samples of this tissue

Co-expressed genes (300):
KATNAL1 NAPG CEP57L1 LYRM7 CEP97 MTERF1 DPY19L1P1 SPICE1 MMS22L MTAP MTX3 FIGN ALG10B PPM1A NUBPL PIK3C3 SLC22A25 FBXO3 TBC1D32 LRRC49 INSYN2A GTPBP10 MRPL42 RGS17 KLHL8
DAAM1 CASP14 SYNJ2BP MANEA DTNA GEN1 SUGT1 CEP44 SUCLG2P4 INPP4B PTCD3 NAPB ZNF365 LCLAT1 NAA25 GPALPP1 ZNF573 PYGO1 TMEM67 POGLUT1 XRCC2 CHMP1B2P FAM20B GDAP2 TMEM168
IFT88 ZNF559 MEIOC PGAP1 RP11-169L17.3 MFSD8 ATAD1 MYO9A TIMM23B SEC14L6 ZNF552 DUSP19 RXYLT1 ZNF680 TCEANC2 SLC16A12 SNX14 TBL1XR1 THAP6 B3GAT1 INSL4 ZNF667 ARL6 NECAB1 RP11-15J10.8
LECT2 CCDC171 SEH1L SLC18A1 EFCAB6 ZYG11B ZNF563 DOCK5 AGGF1P8 SDCCAG8 IDH3A PXMP4 ASB3 MCM9 PLEKHA5 SPPL2A SLC2A13 NDUFS1 ATP1B2 ST7L CLOCK ARHGAP5 DCHS2 TMEM116 NUDT13
SLC35F5 GPSM2 PAAF1 ABCD3 ZNF595 COL19A1 GTF2A1 USP45 EPS15P1 NT5DC3 RP11-420K10.1 ADH4 GSTCD NF1 TRMT9B LIN7C MMGT1 KCNV1 RP11-307A17.2 DTWD2 HACE1 RASAL2 DNAJC24 SRP72P2 ZNF557
SGCB ZNF780A GJC1 KLHL27 B3GALT2 TMEM184C ZNF826P RSU1P3 KIAA0825 FSD1L SOX6 BMS1P2 STAM2 HERC4 RP11-29O13.1 RUFY2 DRC8 TMEM106B FREM2 ZNF252P NBEAL1 MIGA1 RPS4XP5 ZBP1 PDE12
NHLRC2 SMAD5 ADRB1 ANKRD20A3P MRE11 DST NUDT6 CBR4 SAR1B PUS7L GIN1 PDE4DIP CHIC1 ESYT3 RPP14 SELENOI ACSS3 QSER1 TPTE2P2 STX19 CFAP221 RP11-455G16.1 FYB2 RGR ZNF765
LARP4 RP11-504P24.3 FAM111B ZDHHC15 ZNF529 RBM12B IMPA1 ZNF844 SNX2P2 CIBAR1 CAMK2D TMEM209 SFXN2 AZIN1 ZNF780B DCUN1D1 HUNK POTEC KRR1 DET1 CCDC169 SRGAP1 SLC35A3 FTO ZNF564
LRRC58 CREB5 CCSAP SRD5A1 GLIPR1L1 MIOS DYRK2 RMDN2 CTCFL CDKAL1 PLA2G12A IGSF11 DYDC2 GLIPR1L2 TOGARAM2 STARD13 DCUN1D4 PATE4 ULK4 SHQ1 MTPAP CPED1 ARHGAP42 AMD1P4 ZBTB20
TSNAX GTF2IP7 TPK1 RPE TLCD4 COL15A1 PPFIBP1 GRIA1 CPNE3 PEX1 ATL3 TMEM33 LMBRD2 GTF2F2P1 ZNF385D LRRN3 DICER1 APPL1 RAB11FIP2 ALG11 MAPDA SGMS2 TPRXL ANKRD20A19P SHC4
TSPAN19 GK5 TRAPPC2 GPR22 DYNAP CACNG2 ZBTB38 LONP2 ZNF546 KIR3DX1 C2orf69 PCNX4 PCDHGA5 SETD4 ZNF100 ORC2 RDH16 CA5B TDRD3 ZNF670-ZNF695 PDXDC2P DNAH7 DNAL1 ARHGEF12 PTPRG
EPS8 CACUL1 RP11-358D17.1 RP11-568K15.1 AMY2B ITGB8 LIN54 INTU KLHL42 KLHL33 HACD4 SETD7 ITPRIPL2 S100PBP FBXL17 SPATA4 FPGT-TNNI3K ZNF626 CAPS2 NIP7P3 SYF2P2 OSGEPL1 MINDY2 STXBP4 EDNRA
